Gene set: PMC5713305 F2
Species: Homo sapiens
Database: Enrichr library PFOCR Pathways 2023
Study: PMC5713305
Set type: genes read from a pathway figure of a published paper
Resource: https://pfocr.wikipathways.org/

Genes (9):
MAF, GCLM, PRDX1, HMOX1, RXRA, GCLC, FECH, KEAP1, CUL3
